microRNA set: negative regulation of macrophage cytokine production (GO:0010936)
Species: Mus musculus
Database: miEAA, GO Annotations mature

microRNAs (2):
mmu-miR-350-3p, mmu-miR-99a-5p
